Gene set: Protuberant abdomen
Species: Homo sapiens
Database: Enrichr library DisGeNET
Set type: genes associated with a disease
Resource: https://www.disgenet.org

Genes (19):
BMPER, COL11A1, COL11A2, COL2A1, CYP27B1, G6PC1, GBA1, GNE, GNPTAB, IFT122, INPPL1, LIPA, NKX3-2, PTH1R, SLC37A4, SMARCAL1, SMPD1, TRIP11, VDR
